# protein insertion into ER membrane by stop-transfer membrane-anchor sequence

Organism: Macaca mulatta
Source: Gene Ontology annotations
Aspect: biological process
Evidence codes: IBA biological aspect of ancestor; IEA electronic annotation

A process of protein insertion into the endoplasmic reticulum (ER) membrane in which stop-transfer membrane-anchor sequences become an ER membrane spanning helix.

Genes annotated directly (4):
- EMC1 (ER membrane protein complex subunit 1): involved in, IBA; IEA
- EMC10 (ER membrane protein complex subunit 10): involved in, IBA; IEA
- EMC8 (ER membrane protein complex subunit 8): involved in, IBA
- EMC9 (ER membrane protein complex subunit 9): involved in, IEA; IBA

Genes annotated directly: involved in, IEA (7):
- EMC3 (ER membrane protein complex subunit 3)
- MMGT1 (membrane magnesium transporter 1)
- EMC7 (ER membrane protein complex subunit 7)
- EMC2 (ER membrane protein complex subunit 2)
- EMC6 (ER membrane protein complex subunit 6)
- WNK1 (WNK lysine deficient protein kinase 1)
- EMC4 (ER membrane protein complex subunit 4)

Identifier: GO:0045050
Synonyms: protein insertion into endoplasmic reticulum membrane by stop-transfer membrane-anchor sequence; protein insertion into ER membrane, stop-transfer membrane-anchor sequence mediated; protein-endoplasmic reticulum insertion by stop-transfer membrane-anchor sequence; protein-ER insertion by stop-transfer membrane-anchor sequence; stop-transfer membrane-anchor sequence mediated protein insertion into ER membrane
Parent terms: is a protein insertion into ER membrane
